Argemone mexicana: curated Gene Ontology annotations
Source: UniProt-GOA
Evidence codes: IDA direct assay

(S)-canadine synthase activity (molecular function, GO:0047056)
- CYP719A13 (Trifunctional (S)-stylopine synthase/(S)-nandinine synthase/(S)-canadine synthase): enables, IDA PMID:21094631

(S)-cheilanthifoline synthase activity (molecular function, GO:0047053)
- CYP719A14 (Cheilanthifoline synthase): enables, IDA PMID:21094631

(S)-nandinine synthase activity (molecular function, GO:0102632)
- CYP719A13: enables, IDA PMID:21094631

(S)-stylopine synthase activity (molecular function, GO:0047052)
- CYP719A13: enables, IDA PMID:21094631

FAD binding (molecular function, GO:0071949)
- F1BVB7 (Tetrahydroberberine oxidase): enables, IDA PMID:21327819

tetrahydroberberine oxidase activity (molecular function, GO:0050328)
- F1BVB7: enables, IDA PMID:21327819

isoquinoline alkaloid biosynthetic process (biological process, GO:0033075)
- CYP719A14: involved in, IDA PMID:21094631
- CYP719A13: involved in, IDA PMID:21094631
